Organism: Rattus norvegicus
Source: Gene Ontology annotations
Aspect: molecular function
Evidence codes: IEA electronic annotation; ISO sequence orthology

Genes annotated directly (1):
- Kat2a (lysine acetyltransferase 2A): enables, IEA; ISO

GO term: histone succinyltransferase activity
Catalysis of the reaction: succinyl-CoA + histone = CoA + succinyl-histone.
Identifier: GO:0106078
Parent terms: is a peptide N-succinyltransferase activity; is a histone modifying activity
